Organism: Homo sapiens
Source: Gene Ontology annotations
Aspect: biological process
Evidence codes: IBA biological aspect of ancestor; IEA electronic annotation

Genes annotated directly (2):
- TRIB1 (tribbles pseudokinase 1): involved in, IEA
- INPP5D (inositol polyphosphate-5-phosphatase D): involved in, IBA

GO term: negative regulation of neutrophil differentiation
Any process that stops, prevents, or reduces the frequency, rate or extent of neutrophil differentiation.
Identifier: GO:0045659
Synonyms: down regulation of neutrophil differentiation; down-regulation of neutrophil differentiation; downregulation of neutrophil differentiation
Parent terms: is a negative regulation of granulocyte differentiation; is a regulation of neutrophil differentiation
Regulates: negatively regulates neutrophil differentiation
